Gene list: triglyceride
Organism: Homo sapiens
Source: Harmonizome dataset GeneRIF Biological Term Annotations
Set type: biological term
Association: gene-biological term associations from literature-supported statements describing functions of genes
Measurement: association by literature curation

Genes (143):
- CYP1A1 (cytochrome P450 family 1 subfamily A member 1)
- RETN (resistin)
- PPARD (peroxisome proliferator activated receptor delta)
- APOC3 (apolipoprotein C3)
- VCP (valosin containing protein)
- FABP2 (fatty acid binding protein 2)
- PNPLA3 (patatin like domain 3, 1-acylglycerol-3-phosphate O-acyltransferase)
- TCN2 (transcobalamin 2)
- NPC2 (NPC intracellular cholesterol transporter 2)
- ANGPTL3 (angiopoietin like 3)
- APOF (apolipoprotein F)
- NR3C1 (nuclear receptor subfamily 3 group C member 1)
- TRIB1 (tribbles pseudokinase 1)
- CYP7A1 (cytochrome P450 family 7 subfamily A member 1)
- SCD (stearoyl-CoA desaturase)
- EGR1 (early growth response 1)
- CRP (C-reactive protein)
- CGA (glycoprotein hormones, alpha polypeptide)
- CIDEC (cell death inducing DFFA like effector c)
- ANGPTL8 (angiopoietin like 8)
- INSIG2 (insulin induced gene 2)
- NPY5R (neuropeptide Y receptor Y5)
- MBL2 (mannose binding lectin 2)
- SHBG (sex hormone binding globulin)
- CD1B (CD1b molecule)
- CAV1 (caveolin 1)
- ADRB2 (adrenoceptor beta 2)
- CIDEB (cell death inducing DFFA like effector b)
- FABP4 (fatty acid binding protein 4)
- OSBPL8 (oxysterol binding protein like 8)
- ERN1 (endoplasmic reticulum to nucleus signaling 1)
- HS6ST3 (heparan sulfate 6-O-sulfotransferase 3)
- FAAH (fatty acid amide hydrolase)
- CD1C (CD1c molecule)
- GCLC (glutamate-cysteine ligase catalytic subunit)
- GLCE (glucuronic acid epimerase)
- RP1 (RP1 axonemal microtubule associated)
- COMT (catechol-O-methyltransferase)
- HTR5A (5-hydroxytryptamine receptor 5A)
- SREBF1 (sterol regulatory element binding transcription factor 1)
- NOS3 (nitric oxide synthase 3)
- PLIN5 (perilipin 5)
- SMARCD3 (SWI/SNF related BAF chromatin remodeling complex subunit D3)
- ABCA1 (ATP binding cassette subfamily A member 1)
- SCARB1 (scavenger receptor class B member 1)
- LIPE (lipase E, hormone sensitive type)
- ADIPOQ (adiponectin, C1Q and collagen domain containing)
- APP (amyloid beta precursor protein)
- APOA2 (apolipoprotein A2)
- GGT1 (gamma-glutamyltransferase 1)
- GALNT2 (polypeptide N-acetylgalactosaminyltransferase 2)
- HILPDA (hypoxia inducible lipid droplet associated)
- CD1A (CD1a molecule)
- SLC2A4 (solute carrier family 2 member 4)
- APOA5 (apolipoprotein A5)
- OSBPL10 (oxysterol binding protein like 10)
- MTOR (mechanistic target of rapamycin kinase)
- FTO (FTO alpha-ketoglutarate dependent dioxygenase)
- GCKR (glucokinase regulator)
- CIDEA (cell death inducing DFFA like effector a)
- HABP2 (hyaluronan binding protein 2)
- PLIN2 (perilipin 2)
- SPNS1 (SPNS lysolipid transporter 1, lysophospholipid)
- CYP7B1 (cytochrome P450 family 7 subfamily B member 1)
- BMPR2 (bone morphogenetic protein receptor type 2)
- GPD1 (glycerol-3-phosphate dehydrogenase 1)
- NAMPT (nicotinamide phosphoribosyltransferase)
- PPARA (peroxisome proliferator activated receptor alpha)
- MLXIPL (MLX interacting protein like)
- LTF (lactotransferrin)
- HSD11B1 (hydroxysteroid 11-beta dehydrogenase 1)
- CCL2 (C-C motif chemokine ligand 2)
- CILP2 (cartilage intermediate layer protein 2)
- PNPLA2 (patatin like domain 2, triacylglycerol lipase)
- SH2B1 (SH2B adaptor protein 1)
- C3 (complement C3)
- MAPK9 (mitogen-activated protein kinase 9)
- SERPINF1 (serpin family F member 1)
- SCAP (SREBF chaperone)
- APOA1 (apolipoprotein A1)
- OSBPL11 (oxysterol binding protein like 11)
- PLIN3 (perilipin 3)
- CHI3L1 (chitinase 3 like 1)
- CETP (cholesteryl ester transfer protein)
- APOA4 (apolipoprotein A4)
- HTR2C (5-hydroxytryptamine receptor 2C)
- APOB (apolipoprotein B)
- RBP4 (retinol binding protein 4)
- USF1 (upstream transcription factor 1)
- FNDC5 (fibronectin type III domain containing 5)
- SELENOS (selenoprotein S)
- ANGPTL4 (angiopoietin like 4)
- FAF2 (Fas associated factor family member 2)
- INS (insulin)
- RRP8 (ribosomal RNA processing 8)
- IL6 (interleukin 6)
- HSPA1B (heat shock protein family A (Hsp70) member 1B)
- BBS12 (Bardet-Biedl syndrome 12)
- MTHFR (methylenetetrahydrofolate reductase)
- TOMM40 (translocase of outer mitochondrial membrane 40)
- PPARG (peroxisome proliferator activated receptor gamma)
- ESR1 (estrogen receptor 1)
- NR1H4 (nuclear receptor subfamily 1 group H member 4)
- IRS1 (insulin receptor substrate 1)
- NPC1 (NPC intracellular cholesterol transporter 1)
- C5AR2 (complement C5a receptor 2)
- APOE (apolipoprotein E)
- SELE (selectin E)
- CD36 (CD36 molecule (CD36 blood group))
- PON2 (paraoxonase 2)
- IGF1 (insulin like growth factor 1)
- HNF4A (hepatocyte nuclear factor 4 alpha)
- ZPR1 (ZPR1 zinc finger)
- MTTP (microsomal triglyceride transfer protein)
- ADIPOR2 (adiponectin receptor 2)
- LIPC (lipase C, hepatic type)
- TNF (tumor necrosis factor)
- GPR50 (G protein-coupled receptor 50)
- PGF (placental growth factor)
- GPT (glutamic--pyruvic transaminase)
- PRKAB1 (protein kinase AMP-activated non-catalytic subunit beta 1)
- LPL (lipoprotein lipase)
- ENPP1 (ectonucleotide pyrophosphatase/phosphodiesterase 1)
- SERPINE1 (serpin family E member 1)
- LPIN1 (lipin 1)
- APOC1 (apolipoprotein C1)
- NR1H2 (nuclear receptor subfamily 1 group H member 2)
- HMGCR (3-hydroxy-3-methylglutaryl-CoA reductase)
- SULF2 (sulfatase 2)
- GATA4 (GATA binding protein 4)
- GIPR (gastric inhibitory polypeptide receptor)
- NR2F1 (nuclear receptor subfamily 2 group F member 1)
- FADS2 (fatty acid desaturase 2)
- FADS1 (fatty acid desaturase 1)
- CREB3L3 (cAMP responsive element binding protein 3 like 3)
- GBF1 (golgi brefeldin A resistant guanine nucleotide exchange factor 1)
- LMNA (lamin A/C)
- ESR2 (estrogen receptor 2)
- ABHD5 (abhydrolase domain containing 5, lysophosphatidic acid acyltransferase)
- VEGFA (vascular endothelial growth factor A)
- TJP1 (tight junction protein 1)
- CNR1 (cannabinoid receptor 1)
- NR1D1 (nuclear receptor subfamily 1 group D member 1)
